# Developmental protein

Organism: Homo sapiens
Source: Human Protein Atlas

Genes (995):
FLG, EPHB4, LRIG3, TLL2, TXNRD3, DCC, DMRT1, MAB21L1, ZNF423, CEP131, ADCYAP1R1, SIRT6, TNFAIP2, BICC1, MOV10L1, FGF1, DCLK1, FOXC1, CENPF, PTF1A, RNF17, HOXA3, MKX, KLHL40, RFX3,
PDGFB, OLFM1, ANPEP, SEMA4D, FUZ, PAQR5, ZFR, CNOT1, PITX3, SIX6, LBH, BHLHA9, RSPO2, MAB21L2, SEMA4G, LMX1B, FAT3, GADD45B, PDILT, DRAXIN, DLL3, CENPE, ALX3, FOXO4, DACH2,
NKX6-2, SPRY2, BAP1, TSPY9, SPDYA, LFNG, LSM14A, SHROOM3, NPNT, ZC3H12A, NAA15, TXNDC8, SCMH1, SHISA2, BMP5, PHC3, SEMA3E, PTP4A1, GRHL1, EDARADD, DLX2, SIRT1, TMEM107, FOXA3, SH2D2A,
TNP1, ASB1, TSSK3, OTX2, WNT5A, NKX2-8, POU4F2, MYF6, STIL, DPPA4, MECOM, TLX1, WLS, PAK3, CITED1, EBF3, MESP2, CAMK1, ARHGAP22, HOXB7, KDM1A, ISL1, TLL1, GPM6B, INSM1,
DVL2, CTNNA2, THEMIS, ALX1, ZSCAN2, RFNG, RYR2, CFC1, VAX2, CRX, HOXB1, GADD45G, BOLL, FHL1, SLIT2, ANO1, NODAL, KDM5A, HOXD8, SMO, POU5F1, MSX2, NPHS1, NOTCH1, SNAI2,
PIWIL1, ZNF568, KIAA1217, PLAC1, NPAP1, PPP1R9A, PRKX, ZIC1, OLFML3, HOXC10, MSX1, ANG, CSRP3, SOX3, RTTN, KIAA0319, WNT3, PGF, EDIL3, IFRD1, PRRX2, TENM4, HMX2, FOXK1, METTL23,
HIC1, PRDM15, CHRD, MAK, EYA1, BMP1, HEYL, OLIG2, CHRDL1, CYLC2, PDPN, VEGFD, FMN2, PRRX1, HES7, PLAA, TSSK2, DMRT3, ZNF541, HEY1, ZFP57, PDGFA, ROBO4, XBP1, FGF17,
TSNAXIP1, PHC1, FOXD3, VIRMA, BEX1, EPHB2, PDGFRA, KCTD15, LRP5, DAB2, SPATA16, ASCL1, NEUROG3, PRM1, DISP1, SORT1, NLRP14, HOXC12, PRICKLE3, MIXL1, DRGX, HOXD10, ITGA8, ZAR1, MYT1,
ZFP36L2, NNAT, CATSPER4, BMP6, SIX2, GSK3B, CATSPERD, NRARP, CAMK2G, MYOD1, MDGA1, DLX3, SUFU, CDK20, HOXB4, FYN, DAZ2, FOXG1, EDA2R, PIWIL2, FGF9, HEMGN, BMP8A, TCTN1, VAMP5,
EYA4, IFT172, RAB18, RNF111, DIP2A, DACH1, MYT1L, SPATA6, PPP1R9B, SEMA5B, TAF7L, DVL3, TSHZ2, HOXD3, CATSPER2, NTRK2, SPATA2, FGF8, TAPT1, PAQR7, FOXA1, FIGLA, HOXB6, FZD3, MBNL3,
MYOG, CDX4, TBCB, KIF26B, TBPL2, LDB1, BMP2, HOXA11, CREB3L2, PRM2, CSPG4, NEUROD1, CFAP53, GLI1, FZD5, NFATC3, MCTP2, HOXD11, LSM14B, PBX1, HNRNPU, EFNB2, CYFIP1, FLRT3, SPEM1,
DNHD1, NTNG1, ROR2, CRB2, CREM, GSC, GPR161, TNFRSF12A, VEGFC, DLL1, PTK2, FOXN4, SEMA4B, GPR157, TBX5, KDF1, SMOC1, DISC1, RBM11, SHROOM2, OTX1, RELN, WNT2, COL13A1, EMX2,
DMBX1, STMN1, DKK1, UNCX, TCP11, SLCO4C1, RORC, TBX2, SERPINE2, WIPF3, C1GALT1, NDEL1, RNF114, CIMAP1A, SPIN1, MUSK, SEMA3C, POU4F1, TRAF4, TP63, EREG, PRM3, HOXB9, GAS7, CCDC85C,
ISL2, NKX6-1, GREB1L, FGF4, NTN5, PKDCC, SPRY1, RIPPLY1, ZNF141, NOSIP, RBM45, TSPY1, SPATA24, KIFBP, TXNDC2, PAFAH1B1, TET1, FLRT2, FGF2, AKT1, LMBRD1, NGRN, BIN1, TCFL5, MMP19,
BMP4, DYNC2H1, RFX6, LNPK, APLN, FOXA2, DAZ1, CATSPERB, TDRD9, PITX2, GLIS2, UTP3, EFNB1, TBX18, SEMA6B, VAX1, HECA, WNT9B, NEUROD4, POU3F3, LCLAT1, FZD6, ZNF830, PERCC1, EID2B,
APLNR, DCAF7, ERBB4, SEMA6A, TBX6, DOCK7, CHURC1, MDFI, DLX1, CELSR3, AXIN1, CATSPERG, PKP1, WNT7B, AMN, NFATC4, TRIM71, ALPK3, TUBD1, GGNBP2, RAPGEF2, PDGFC, INA, EFNB3, CSPG5,
RBPMS2, NPM2, MFNG, PI15, ATOH8, DPPA5, SLC9C1, NME5, HMX1, JAG2, TMEM53, NEUROD6, CHRDL2, TCF15, LHX6, NUMBL, ZNF260, PDGFD, TRNP1, DLX5, TLX2, EBF1, MRTFB, SIK1, ZBTB18,
ZBTB17, SPRY4, FGF3, DDX25, QKI, CADM1, C14orf39, TSHZ3, SFRP4, NOTCH2NLA, SFRP5, NXN, TSPY4, WNT11, SRF, GFI1B, DYNC2LI1, AIDA, SPI1, FZD8, POPDC1, HOXA7, HES4, ANGPT2, WNT8A,
CNOT2, RACGAP1, PPDPF, PHOX2B, RICTOR, DPYSL2, VSX1, OSGIN1, RBM19, DDX4, CCSAP, MEF2A, AAMP, KCTD11, CELSR1, SHTN1, GTF2IRD1, SFRP1, SCUBE2, FARP1, ELAVL3, GPSM1, CNTF, HOXA13, ERMARD,
IGSF10, CCDC120, HES5, ATOH7, GCM1, TSNAX, UNC5D, H1-7, GDF3, SOHLH2, LRP1, DNASE2, DUX4, DDX11, GMCL2, NOBOX, FGF6, ECSCR, OSTN, CEMIP2, PFN4, DZIP1, TAL1, NKX2-5, ADGRG1,
C12orf43, AKIRIN2, SIX1, NEUROG1, SIM1, ACKR3, TDRD6, MGP, PLEKHB1, INTU, PLXND1, EID2, HOXA9, PAX9, TSSK4, COL19A1, CFDP1, WNT8B, ID2, EVX1, LEFTY2, B3GNT5, HOXC6, HOXA6, SOX2,
CEP55, FLT1, JARID2, ODF2, RAD21, NGEF, GSX2, ADAD1, DMBT1, SLIT3, TPGS1, TBC1D23, DIXDC1, ROBO2, EYA3, PAX2, AKT2, EGFR, RERE, LEFTY1, SLC2A14, FEZF2, TSPY8, TIMELESS, BMP8B,
MEF2D, PLXNB2, MN1, EBF2, EPHA8, TBATA, HOXC8, HES6, SUCO, CTNND2, GDF6, ZBTB7A, ROBO3, HOXD1, SEMA4F, TNFSF12, HOXA5, TULP3, MLF1, COLEC11, NANOS3, IHH, NKX1-2, IQCN, EGFL6,
TBC1D32, SIX4, INSC, CACTIN, HOXA4, POGLUT1, AMIGO1, HELLS, SCX, ZFP36L1, VANGL2, SETD2, DLX6, HOXB2, WNT10B, SLIT1, CASZ1, HOXB5, N4BP3, WDR18, HOXD9, HESX1, EYA2, TMEM88, CBLL1,
SEMA3A, HOXC13, USP7, SMPD3, TPRX2, HOXB13, PIWIL4, FZD10, SPATA19, ROBO1, PRR15, HAND2, WNT5B, CHL1, WNT6, CCHCR1, MEOX1, NOTCH4, FEZF1, ZC3H13, RACK1, SOHLH1, ATOH1, RIPOR2, TAF8,
OBSCN, VENTX, GGN, ZIC2, MESP1, DAB1, EMX1, NME8, FREM1, TKTL1, KDM1B, NKX2-2, L1CAM, GREM2, TSSK1B, DAZ3, CATSPER3, TSPY2, MEIS1, HACD1, SHB, HOXD4, TBX3, SEMA7A, FOXI3,
DIAPH2, TCF23, NDE1, WDR47, NDRG2, DACT1, ASCL2, LGR4, CUX1, G2E3, VEGFA, TMEFF1, AGFG1, EPHA4, DEAF1, MYF5, HIF3A, DKK2, APELA, SETDB2, SEBOX, VRTN, MORC1, HHAT, MAEL,
SHH, WNT10A, STPG4, NES, TRIM54, FZD9, STK36, NTRK1, RIPPLY2, OLIG1, CEBPA, CYLC1, PAX7, ANGPT1, EDAR, IGSF9, HOXC4, SPAST, HOOK1, DLX4, UNC5A, FBXO45, WIF1, IRX3, CELSR2,
FEV, INVS, PMCH, POGK, ZIC5, TET3, HAND1, NANOG, TBXT, AHDC1, BANP, SEMA3D, ZNRF3, AGGF1, SEMA4A, MEOX2, FZD2, HOXB8, MARK2, TLX3, CREB3L1, CILK1, GLI2, FZD7, AHI1,
LBX1, TSPY3, DONSON, HOXA10, WNT2B, TDRD12, TTLL7, PITX1, UTP25, GPX4, NR5A2, UNC5B, FBXW4, ZIC3, SOX6, NHLH1, EPHB3, WNT3A, TSHZ1, JMJD6, IFT122, DKK4, MYCBPAP, ZGLP1, LRP6,
HEG1, CSRP2, RMP64, NEXMIF, SPMAP2, GCM2, GAP43, MDK, CAVIN4, UNC45A, MTURN, NR2E1, PSME4, SIX3, CNMD, RHOB, RYR1, SPATA9, VSX2, TESMIN, DVL1, TCF12, FZD1, ZBTB7B, MITF,
NEUROG2, SPATA20, CATSPER1, CDX1, ASF1B, HOXC9, ZNF3, EN1, COL15A1, FOXN1, ANGPTL6, VWC2L, TNFSF11, CFC1B, EOMES, GMCL1, ARC, EFNA5, TBX20, CXCL17, CT55, HRNR, SIAH1, PAX6, PROX1,
ZC4H2, PRTG, NOTCH2, EBF4, ODF4, NKX2-4, TMEM14B, NRP2, TWIST2, AMBRA1, OVOL2, TSSK6, SLC22A16, TRIML1, NTNG2, HOXC11, WNT4, CCM2, ZFP41, THOC6, NEUROD2, PDX1, DND1, BTBD7, PIWIL3,
TWSG1, DAZ4, HEY2, SOX11, HOXD13, NHLH2, SRPK3, ZAR1L, OTP, ARHGEF2, NANOS2, CDX2, RPL10, SEMA6D, PAX1, NTRK3, TDRD5, RADIL, DBN1, ELF3, EVX2, PAQR8, TMEM100, CCIN, VSTM5,
DHX36, HHEX, WNT9A, PLCZ1, NRL, PHACTR4, DAZAP1, SHOX, CAMK2B, SUPT20H, SHOX2, FLNB, MEF2C, TNP2, NIPBL, IFITM5, SEMA4C, RNF43, ISLR2, DAB2IP, ZNF335, BMP3, SIM2, SHROOM4, LRP4,
AIMP2, PAX3, PAX5, RAX, HMX3, UTP14C, NAV1, UBTFL1, MCL1, CITED2, NUMB, SCRIB, IFT74, NRP1, DHH, SHISA3, H1-6, RIPPLY3, CIT, FMNL3, ARHGAP24, ODF1, RORB, SEMA5A, C6orf58,
METRN, EN2, KDR, UNC5C, DPY19L2, TYMP, WTAP, EGFL7, TSPY10, TSKU, NOG, WNT1, PAX4, DBX1, KAZALD1, SFRP2, TWIST1, DPPA3, STRBP, MEIS2, IKZF1, CLPTM1, NOTO, AGRN, DAZL,
HOPX, TBX4, KIF2A, RTL1, EPHA7, BMP10, GSX1, ID1, AXIN2, FOXC2, PAX8, EPAS1, FAM3C, ZNF521, EDF1, CNOT3, FREM2, RUFY3, N4BP2L1, TBX1, MEA1, LHX1, HOXD12, WNT7A, RORA,
HOXA2, SNAI1, JAG1, WDFY3, TDRD1, FZD4, DCX, DLL4, SATB2, SEMA6C, NUS1, PHC2, UNC45B, ACSBG2, FRZB, DKK3, EDA, FXR1, HOXB3, NGFR, TMEM198, GLDN, ARX, SSC5D, PDGFRB,
NKX2-6, LMX1A, ASZ1, AFG2A, NOTCH3, RAB23, BMP7, HOXC5, JPH2, ADAM18, SPESP1, ENC1, PDLIM7, SIX5, SLC26A8, ZNF609, CCBE1, MSGN1, ALX4, WNT16
